# ecdysteroid biosynthetic process (GO:0045456)

Organism: Drosophila melanogaster
Source: FlyEnrichr library GO Biological Process 2018
Set type: genes annotated to a Gene Ontology biological process

Genes (19):
phtm, sro, ecd, spok, foxo, shd, dib, Npc2a, spo, Npc1a, mld, Marf, Npc2b, nvd, woc, sad, GstE14, usp, Cyp6t3
